ventral furrow
Drosophila melanogaster, Alliance of Genome Resources curated wild-type expression

Furrow of the embryo that forms at the beginning of stage 6, and extends to cover most of the length of the ventral midline (Campos-Ortega and Hartenstein, 1985). It forms mesoderm and endoderm (Campos-Ortega and Hartenstein, 1985). The lips fuse shortly after invagination, so that it is no longer visible as a furrow after stage 7 (Campos-Ortega and Hartenstein, 1985).

Identifier: FBbt:00000096
Parent terms: is a epithelial furrow; part of gastrula embryo

Genes expressed here (51):
- asrij (asrij): (embryonic stage 6, RNA in situ) PMID:12690451
- beta-Spec (beta Spectrin): (embryonic stage 5, immunohistochemistry) PMID:7925008
- capt (capulet): (embryonic stage 6, RNA in situ) PMID:10847682; (embryonic stage 7, RNA in situ) PMID:10847682; 2 more
- cnn (centrosomin): (embryonic stage 7, RNA in situ) PMID:8582295; (embryonic stage 7, immunohistochemistry) PMID:8582295; 2 more
- dap (dacapo): (embryonic stage 6, RNA in situ) PMID:8980230
- Dark (Death-associated APAF1-related killer): (embryonic stage 7, RNA in situ) PMID:10619022
- Dg (Dystroglycan): (embryonic stage 6, immunohistochemistry) PMID:18820475; (embryonic stage 7, immunohistochemistry) PMID:18820475
- dl (dorsal): (embryonic stage 10, protein expression) PMID:2598265; (embryonic stage 8, protein expression) PMID:2598265; 9 more
- dnt (doughnut on 2): (gastrula stage, northern) PMID:10231580
- ds (dachsous): (embryonic stage 6, in situ reporter) PMID:7601355
- E2f1 (E2F transcription factor 1): (embryonic stage 7, RNA in situ) PMID:8674433
- emc (extra macrochaetae): (embryonic stage 6, RNA in situ) PMID:7956831
- fog (folded gastrulation): (embryonic stage 5, RNA in situ) PMID:8137424
- Gcn2 (Gcn2): (embryonic stage 6, northern) PMID:9139706
- Gdh (Glutamate dehydrogenase): (embryonic stage 7, RNA in situ) PMID:10992165; (embryonic stage 6, immunohistochemistry) PMID:10992165; 1 more
- gt (giant): (embryonic stage 10, RNA in situ) PMID:15385159
- hll (heimdall): (embryonic stage, RNA in situ) PMID:8816799
- how (held out wings): (embryonic stage 6, RNA in situ) PMID:9332381; (embryonic stage 7, northern) PMID:9169854; 3 more
- Idgf1 (Imaginal disc growth factor 1): (embryonic stage, transcript expression) PMID:9847235
- Idgf2 (Imaginal disc growth factor 2): (embryonic stage, transcript expression) PMID:9847235
- Idgf3 (Imaginal disc growth factor 3): (embryonic stage, transcript expression) PMID:9847235
- Idgf4 (Imaginal disc growth factor 4): (embryonic stage, transcript expression) PMID:9847235
- Imp (IGF-II mRNA-binding protein): (embryonic stage 9, RNA in situ) PMID:10940634; (embryonic stage 8, RNA in situ) PMID:10940634
- lola (longitudinals lacking): (embryonic stage 5, RNA in situ) PMID:12897787
- mam (mastermind): (gastrula stage, RNA in situ) PMID:8919747; (embryonic stage 6, RNA in situ) PMID:1901287
- Mef2 (Myocyte enhancer factor 2): (embryonic stage 6, RNA in situ) PMID:8202544; (embryonic stage 7, RNA in situ) PMID:8202544; 1 more
- melt (melted): (embryonic stage 5, RNA in situ) PMID:11102367
- NetA (Netrin-A): (embryonic stage 6, immunohistochemistry) PMID:8780646
- Nrt (Neurotactin): (embryonic stage, immunohistochemistry) PMID:2100266
- Orc1 (Origin recognition complex subunit 1): (embryonic stage 6, immunohistochemistry) PMID:10228158
- Pi3K92E (Phosphatidylinositol 3-kinase 92E): (embryonic stage 6, RNA in situ) PMID:24928809
- Ppn (Papilin): (embryonic stage 8, RNA in situ) PMID:12666201
- Ptp52F (Protein tyrosine phosphatase 52F): (embryonic stage 6, immunohistochemistry) PMID:11684671; (embryonic stage 7, immunohistochemistry) PMID:11684671
- Rab11 (Rab11): (embryonic stage 7, immunohistochemistry) PMID:19039786; (embryonic stage 6, immunohistochemistry) PMID:19039786; 3 more
- RapGAP1 (Rap GTPase activating protein 1): (embryonic stage 4, RNA in situ) PMID:23623612; (embryonic stage 5, RNA in situ) PMID:23623612
- raw (raw): (embryonic stage 7, northern) PMID:10518507
- rho (rhomboid): (embryonic stage 7, in situ reporter) PMID:1363086; (embryonic stage 6, in situ reporter) PMID:1363086
- RhoGAP71E (Rho GTPase activating protein at 71E): (embryonic stage 6, RNA in situ) PMID:27551058
- RhoL (Rho-like): (embryonic stage 9, northern) PMID:9197407; (embryonic stage 10, northern) PMID:9197407; 4 more
- RtGEF (Rho-type guanine nucleotide exchange factor): (embryonic stage 9, RNA in situ) PMID:9073073; (embryonic stage 7, RNA in situ) PMID:9073073; 2 more
- sktl (skittles): (gastrula stage, RNA in situ) PMID:9832529
- sna (snail): (embryonic stage 6, RNA in situ) PMID:15385159; (embryonic stage 7, RNA in situ) PMID:15385159
- snama (something that sticks like glue): (embryonic stage 5, immunohistochemistry) PMID:25955646
- so (sine oculis): (embryonic stage 7, RNA in situ) PMID:15385159; (embryonic stage 6, RNA in situ) PMID:15385159
- Stim (Stromal interaction molecule): (embryonic stage 7, RNA in situ) PMID:18950512
- Tm1 (Tropomyosin 1): (embryonic stage 7, RNA in situ) PMID:7958428; (embryonic stage 11, in situ reporter) PMID:7958428; 12 more
- twi (twist): (gastrula stage, in situ reporter) PMID:1648449; (embryonic stage 7, RNA in situ) PMID:15385159; 1 more
- uif (uninflatable): (embryonic stage, immunohistochemistry) PMID:19818339
- vlc (vulcan): (embryonic stage 9, RNA in situ) PMID:1524829
- Wnt5 (Wnt oncogene analog 5): (gastrula stage, northern) PMID:1425336
- zen (zerknullt): (embryonic stage 7, in situ reporter) PMID:2612903; (embryonic stage 8, in situ reporter) PMID:2612903; 1 more
